# homologous chromosome pairing at meiosis

Organism: Arabidopsis thaliana
Source: Gene Ontology annotations
Aspect: biological process
Evidence codes: IBA biological aspect of ancestor; IDA direct assay; IEA electronic annotation; IGI genetic interaction; IMP mutant phenotype

The meiotic cell cycle process where side by side pairing and physical juxtaposition of homologous chromosomes is created during meiotic prophase. Homologous chromosome pairing begins when the chromosome arms begin to pair from the clustered telomeres and ends when synaptonemal complex or linear element assembly is complete.

Genes annotated directly (21):
- AHP2: involved in, IBA
- ASY1 (DNA-binding HORMA family protein): acts upstream of or within, IMP PMID:11321367; IDA PMID:12186950 | involved in, IEA
- ASY3 (asynaptic protein): involved in, IBA
- AT1G48360 (zinc ion binding/nucleic acid binding/hydrolase): acts upstream of or within, IGI with ATM PMID:29352063
- AT1G78790 (centromere protein X): acts upstream of or within, IGI with AtSPO22 PMID:25038251
- AT3G63480 (ATP binding microtubule motor family protein): acts upstream of or within, IMP PMID:25330379
- AT4G14970 (fanconi anemia group D2 protein): acts upstream of or within, IDA PMID:29352063; IGI with ATM PMID:29352063; IGI with MSH4 PMID:29352063; IGI with MUS81 PMID:29352063 | involved in, IBA
- AT4G24710 (pachytene checkpoint-like protein): involved in, IMP PMID:26182244
- AT5G50930 (Histone superfamily protein): acts upstream of or within, IGI with MSH5 PMID:25038251
- ATM (Serine/Threonine-kinase ATM-like protein): acts upstream of or within, IGI with AT1G48360 PMID:29352063; IGI with AT4G14970 PMID:29352063
- ATSPO11-1 (Spo11/DNA topoisomerase VI, subunit A protein): acts upstream of or within, IMP PMID:11157765
- DMC1 (DNA repair (Rad51) family protein): involved in, IEA
- HEI10 (RING/U-box superfamily protein): involved in, IEA
- MSH4 (MUTS-like protein 4): acts upstream of or within, IMP PMID:15489296; IGI with AT4G14970 PMID:29352063
- MUS81 (Restriction endonuclease, type II-like superfamily protein): acts upstream of or within, IGI with AT4G14970 PMID:29352063
- PHS1: involved in, IMP PMID:19918061
- RBR1 (retinoblastoma-related 1): involved in, IMP PMID:21217641
- SDS (Cyclin family protein): involved in, IEA
- SPO11-2 (sporulation 11-2): acts upstream of or within, IMP PMID:17018031
- ZYP1a (Myosin heavy chain-related protein): acts upstream of or within, IMP PMID:16230536 | involved in, IBA
- ZYP1b (Myosin heavy chain-related protein): acts upstream of or within, IMP PMID:16230536 | involved in, IBA

Further genes annotated to more specific terms (10):
- ASY2 (DNA-binding HORMA family protein)
- AT1G33500 (tropomyosin)
- AT3G28370 (spindle assembly checkpoint component)
- AT4G18490 (uncharacterized protein)
- MPS1 (multipolar spindle 1)
- MSH5 (MUTS-homologue 5)
- PRD1 (putative recombination initiation defect 1)
- PRD3 (putative recombination initiation defects 3)
- RCK (DNA helicase ROCK-N-ROLLERS)
- RPA1A (replication protein A 1A)

Identifier: GO:0007129
Parent terms: is a chromosome organization involved in meiotic cell cycle; part of homologous chromosome segregation
Child terms with annotated genes: synaptonemal complex assembly (7); chiasma assembly (14)
